chromatin looping
Schizosaccharomyces pombe, Gene Ontology annotations

A chromatin organization process that starts with the loading of an extrusion motor (by an SMC family complex) onto the chromatin, followed by chromatin extrusion that stops at loop anchoring sites on the chromosome.

Identifier: GO:0140588
Synonyms: chromatin loop assembly; DNA loop extrusion
Parent terms: is a chromatin organization
Aspect: biological process
Evidence codes: IDA direct assay; IEA electronic annotation; IMP mutant phenotype; NAS non-traceable author statement

Genes annotated directly (14):
- mis4 (adherin Mis4): involved in, IDA PMID:34309513; IEA
- nse1 (Smc5-6 complex ubiquitin-protein ligase E3 subunit Nse1): involved in, NAS PMID:16478984
- nse2 (Smc5-6 complex non-SMC SUMO ligase subunit Nse2): involved in, NAS PMID:16478984
- nse3 (Smc5-6 complex non-SMC MAGE family subunit Nse3): involved in, NAS PMID:16478984
- nse4 (non-structural maintenance of chromosome element 4): involved in, NAS PMID:16478984
- psc3 (mitotic cohesin complex non-SMC subunit Psc3): involved in, IDA PMID:34309513
- psm1 (cohesin subunit Psm1): involved in, IDA PMID:34309513
- psm3 (cohesin subunit Psm3): involved in, IDA PMID:34309513
- rad21 (mitotic cohesin complex non-SMC subunit Rad21): involved in, IDA PMID:34309513
- rec8 (meiotic cohesin complex kleisin subunit Rec8): involved in, IMP (happens during meiotic prophase I) PMID:35333350
- smc5 (Smc5-6 complex SMC P-loop ATPase subunit Smc5): involved in, NAS PMID:16478984
- smc6 (Smc5-6 complex SMC P-loop ATPase subunit Smc6): involved in, NAS PMID:16478984
- ssl3 (cohesin loading factor Ssl3): involved in, IDA PMID:34309513
- wpl1 (WAPL family protein): involved in, IMP (happens during meiotic prophase I) PMID:35333350

Complexes and other annotated entities (1):
- SMC5-SMC6 SUMO ligase complex: involved in, NAS PMID:16478984
